# Zfx (mouse)

Organism: Mus musculus
Source: Enrichr library TRANSFAC and JASPAR PWMs
Set type: genes with a predicted binding motif of a transcription factor near the promoter
Resource: http://jaspar.genereg.net/html/DOWNLOAD/

Genes (43):
Pbx4, Vamp7, Mdk, Atp6v0a2, Cables2, Ovca2, Xcr1, Inip, Thy1, 1700003E16Rik, Ddx28, BC089597, Snord116l2, Aprt, Snord116, Defa30, Arhgef4, Ccdc202, Snord116l1, Coq2, Mucl2, Ppp1r18, Scgb1b24, A530016L24Rik, Rn4.5s,
Plekho1, Prss35, Gadd45a, Rpia, Msx1os, Gna11, Dio3os, Or8b44, Dmwd, 4930526I15Rik, Cryba4, Ccl28, Sis, Stt3a, Akr1c21, Selenop, 4921539E11Rik, Cldn14
